Disease: central precocious puberty 2
Species: Xenopus laevis
Database: Alliance of Genome Resources disease annotations
Description: A central precocious puberty that has material basis in heterozygous mutation on the paternal allele of the MKRN3 gene on chromosome 15q11.2.
Identifier: DOID:0112309
Synonyms: CPPB2; MKRN3-RELATED CONDITION; MKRN3-RELATED DISORDERS
Parent terms: is a autosomal dominant disease; is a central precocious puberty
Evidence codes: IEA electronic annotation

Associated genes (1):
- mkrn3.S (makorin ring finger protein 3 S homeolog): implicated via orthology, IEA based on MKRN3 (Hsa)
